Set: RNR1
Species: Saccharomyces cerevisiae
Database: Enrichr library PPI Hub Proteins
Set type: proteins that physically interact with the named protein or belong to its complex
Resource: http://amp.pharm.mssm.edu/X2K

Genes (124):
ACB1, ACC1, ACS2, ADE16, ADE17, ADE4, ALO1, APC9, ARC18, ARC35, ARG81, ARP2, ARP6, BBC1, BCY1, BMH1, BNA1, CAF20, CAJ1, CAP2, CCS1, CDC39, CMK2, CPR6, CTT1,
CUE5, CWH41, DBP5, DBP8, DHH1, DNM1, DYS1, ECM10, EFT1, ERG13, FAA2, FMO1, GAD1, GCD7, GCN1, GDH2, GET3, GIS2, GLC7, GLC8, GLO2, GPD2, GPM2, GRE3, HCH1,
HSC82, HSP26, HSP42, HSP78, HUG1, IDI1, IMD3, INO1, JEM1, KRE1, LIA1, LSP1, MET3, MLS1, MYO5, NAP1, PCS60, PDC6, PEX11, PFD1, PGM2, PRO1, PSA1, RAS1, RAS2,
RFA2, RIB1, RIB5, RKI1, RNR1, RNR2, RNR3, RNR4, RTN2, SAC6, SCJ1, SCL1, SDH4, SET6, SIS1, SLA2, SML1, SNC2, SNO1, SRV2, SSA1, SSA2, SSB1, SSB2, SSD1,
SSE1, SSE2, SSL2, SSM4, STI1, SYP1, TAL1, TEM1, TPD3, TRP2, TRP4, UGA2, URA7, VMA13, VMA7, VPS21, WRS1, YDJ1, YHB1, YNK1, YPR1, YPT1, YPT6, YPT7
